# iron-sulfur cluster assembly

Organism: Pseudomonas aeruginosa PAO1
Source: Gene Ontology annotations
Aspect: biological process
Evidence codes: IBA biological aspect of ancestor; IEA electronic annotation

The incorporation of iron and exogenous sulfur into a metallo-sulfur cluster.

Genes annotated directly: involved in, IEA (5):
hscA, iscS, iscU, PA1847, PA3808

Genes annotated directly: involved in, IEA; IBA (4):
iscA, PA0665, PA3481, PA5275

Further genes annotated to more specific terms (1):
hscB

Identifier: GO:0016226
Synonyms: iron-sulphur cluster assembly
Parent terms: is a metallo-sulfur cluster assembly
Child terms with annotated genes: [2Fe-2S] cluster assembly (2)
